Organism: Homo sapiens
Source: miEAA, GO Annotations mature

microRNAs (1):
hsa-miR-302a-3p

microRNA set: negative regulation of cytokine production involved in immune response (GO:0002719)
